# viral budding

Organism: Sus scrofa
Source: Gene Ontology annotations
Aspect: biological process
Evidence codes: IBA biological aspect of ancestor; IEA electronic annotation

A viral process by which enveloped viruses acquire a host-derived membrane enriched in viral proteins to form their external envelope. The process starts when nucleocapsids, assembled or in the process of being built, induce formation of a membrane curvature in the host plasma or organelle membrane and wrap up in the forming bud. The process ends when the bud is eventually pinched off by membrane scission to release the enveloped particle into the lumenal or extracellular space.

Genes annotated directly (4):
- CHMP5 (charged multivesicular body protein 5): involved in, IEA
- MVB12A (multivesicular body subunit 12A): involved in, IBA; IEA
- MVB12B (multivesicular body subunit 12B): involved in, IBA; IEA
- LRSAM1 (leucine rich repeat and sterile alpha motif containing 1): involved in, IEA

Further genes annotated to more specific terms (8):
CHMP1A, VPS37B, CHMP4A, CHMP6, CHMP2A, CHMP2B, VPS4A, VPS4B

Identifier: GO:0046755
Parent terms: is a viral process; part of virion assembly
Child terms with annotated genes: viral budding via host ESCRT complex (9); viral budding from plasma membrane (8)
